# positive regulation of motile cilium assembly

Organism: Gallus gallus
Source: Gene Ontology annotations
Aspect: biological process
Evidence codes: IEA electronic annotation

Any process that activates or increases the frequency, rate or extent of motile cilium assembly.

Genes annotated directly (1):
- ZMYND10 (zinc finger MYND-type containing 10): involved in, IEA

Identifier: GO:1905505
Parent terms: is a positive regulation of cilium assembly; is a regulation of motile cilium assembly
Regulates: positively regulates motile cilium assembly
